phosphatidylinositol-4-phosphate binding
Homo sapiens, Harmonizome dataset GO Molecular Function Annotations 2023

Interacting selectively and non-covalently with phosphatidylinositol-4-phosphate, a derivative of phosphatidylinositol in which the inositol ring is phosphorylated at the 4' position. (Gene Ontology, GO_0070273)

Link: http://amigo.geneontology.org/amigo/term/GO:0070273
Set type: molecular function
Association: gene-molecular function associations from curated gene annotations
Measurement: association by literature curation

Genes (26):
- OSBPL5 (oxysterol binding protein like 5)
- ARFIP2 (ARF interacting protein 2)
- SNX3 (sorting nexin 3)
- GOLPH3 (golgi phosphoprotein 3)
- GSDMD (gasdermin D)
- GSDMC (gasdermin C)
- OSBPL8 (oxysterol binding protein like 8)
- PLEKHF1 (pleckstrin homology and FYVE domain containing 1)
- RUBCNL (rubicon like autophagy enhancer)
- ARFIP1 (ARF interacting protein 1)
- WASHC2C (WASH complex subunit 2C)
- LANCL2 (LanC like glutathione S-transferase 2)
- PLA2G4E (phospholipase A2 group IVE)
- PLEKHA5 (pleckstrin homology domain containing A5)
- GSDMA (gasdermin A)
- OSBP (oxysterol binding protein)
- OBSCN (obscurin, cytoskeletal calmodulin and titin-interacting RhoGEF)
- NLRP3 (NLR family pyrin domain containing 3)
- JPH2 (junctophilin 2)
- DAB2IP (DAB2 interacting protein)
- PLA2G4A (phospholipase A2 group IVA)
- SESTD1 (SEC14 and spectrin domain containing 1)
- PLEKHA8P1 (pleckstrin homology domain containing A8 pseudogene 1)
- GSDMB (gasdermin B)
- PLEKHA3 (pleckstrin homology domain containing A3)
- GOLPH3L (golgi phosphoprotein 3 like)
